Pathway: Hyperlysinemia II or Saccharopinuria
Species: Rattus norvegicus
Database: PathWhiz, Enrichment Map gene sets
Identifier: PW000504
Note: members projected from human orthologs

Genes (13):
Aadat, Slc25a2, Pipox, Dhtkd1, Dlst, Gcdh, Aass, Echs1, Acat1, Aldh7a1, Dld, Slc7a2, Hadh
